YTHDC2 (Homo sapiens): relations recorded in curated interaction databases

YTHDC2 interacts with ABT1 (BioGRID) [PMID 33961781]; ADARB1 (BioGRID) [PMID 33961781]; ANOS1 (BioGRID) [PMID 33961781]; APOBEC3C (BioGRID) [PMID 33961781]; ARHGAP18 (BioGRID) [PMID 35271311]; ATG16L1 (BioGRID) [PMID 30196744]; AXIN1 (IntAct) [PMID 22682247]; BRD7 (BioGRID) [PMID 30940648]; CAND1 (IntAct/BioGRID) [PMID 21145461]; CBX6 (BioGRID) [PMID 33961781]; CBX8 (IntAct/BioGRID) [PMID 21282530]; CC2D2A (IntAct/BioGRID) [PMID 26638075]; CCDC137 (BioGRID) [PMID 33961781]; CCDC8 (BioGRID) [PMID 24711643]; CCNF (BioGRID) [PMID 36114006]; CDC14A (BioGRID) [PMID 28675297]; CFTR (IntAct) [PMID 36012204]; CGAS (BioGRID) [PMID 30471916]; CIC (BioGRID) [PMID 29844126]; CIT (BioGRID) [PMID 31586073]; CLTA (BioGRID) [PMID 35271311]; COPS5 (IntAct/BioGRID) [PMID 21145461, 31950832]; CRY1 (IntAct) [PMID 23133559]; CUL3 (IntAct/BioGRID) [PMID 21145461, 35563538]; DCAF4 (BioGRID) [PMID 37689310].
YTHDC2 interacts with DCTN1 (IntAct/BioGRID) [PMID 26638075, 34079125]; DDRGK1 (BioGRID) [PMID 32807901]; DDX21 (BioGRID) [PMID 33961781]; DICER1 (IntAct) [PMID 21858095]; DISC1 (IntAct) [PMID 31413325]; ESR1 (IntAct/BioGRID) [PMID 31527615]; ESR2 (BioGRID) [PMID 29509190]; FBL (IntAct/BioGRID) [PMID 29568061, 34079125]; FBXW11 (BioGRID) [PMID 25515538]; FGF13 (BioGRID) [PMID 33961781]; FGF3 (IntAct/BioGRID) [PMID 28514442, 33961781]; FGF8 (IntAct/BioGRID) [PMID 28514442, 33961781]; FGFBP1 (BioGRID) [PMID 33961781]; FKBP5 (BioGRID) [PMID 35271311]; FLT1 (IntAct/BioGRID) [PMID 35384245]; FLT3 (IntAct/BioGRID) [PMID 35384245]; FLT4 (IntAct/BioGRID) [PMID 35384245]; FMR1 (IntAct) [PMID 32525608]; FZR1 (BioGRID) [PMID 33306668]; GABARAP (IntAct) [PMID 20562859]; GABARAPL1 (IntAct) [PMID 20562859]; GBF1 (BioGRID) [PMID 31519766]; GLI4 (BioGRID) [PMID 33961781]; GRSF1 (BioGRID) [PMID 32877691]; GSK3A (BioGRID) [PMID 36779422].
YTHDC2 interacts with GSK3B (BioGRID) [PMID 36779422]; GSTO1 (BioGRID) [PMID 26344197]; H1-2 (BioGRID) [PMID 33961781]; H1-4 (BioGRID) [PMID 33961781]; H1-5 (BioGRID) [PMID 33961781]; H2AC11 (BioGRID) [PMID 33961781]; H2AC13 (BioGRID) [PMID 33961781]; H2AC15 (BioGRID) [PMID 33961781]; H2AC16 (BioGRID) [PMID 33961781]; H2AC17 (BioGRID) [PMID 33961781]; H2AC4 (BioGRID) [PMID 33961781]; H2AC8 (BioGRID) [PMID 33961781]; HABP4 (BioGRID) [PMID 28695742]; HEATR3 (BioGRID) [PMID 35271311]; HEXIM1 (BioGRID) [PMID 29845934]; HNRNPCL2 (BioGRID) [PMID 33961781]; HNRNPU (IntAct/BioGRID) [PMID 26496610]; HSP90AA1 (BioGRID) [PMID 19875381]; IFI16 (BioGRID) [PMID 25693804]; ILF3 (BioGRID) [PMID 33961781]; IMMP2L (IntAct/BioGRID) [PMID 31617661]; IRAK1 (IntAct/BioGRID) [PMID 21903422, 32707033]; IRF4 (IntAct/BioGRID) [PMID 21903422]; JUN (IntAct) [PMID 25609649]; KDF1 (BioGRID) [PMID 32239614].
YTHDC2 interacts with KIF14 (BioGRID) [PMID 31586073]; KIF23 (BioGRID) [PMID 31586073]; LARP7 (BioGRID) [PMID 29845934, 33961781]; LIN28A (IntAct/BioGRID) [PMID 33961781, 34816099]; LLPH (BioGRID) [PMID 33961781]; LRRK2 (IntAct) [PMID 31046837]; LYAR (IntAct) [PMID 17353931]; MAB21L2 (IntAct/BioGRID) [PMID 30833792]; MAFB (BioGRID) [PMID 31822558]; MAGEB2 (BioGRID) [PMID 33961781]; MAP7 (BioGRID) [PMID 33961781]; MAST1 (IntAct/BioGRID) [PMID 32707033]; MIB1 (BioGRID) [PMID 31462741]; MNDA (IntAct/BioGRID) [PMID 25665578]; MYC (BioGRID) [PMID 35013218]; MYCN (BioGRID) [PMID 35013218]; MYO6 (BioGRID) [PMID 26950368]; NAA40 (BioGRID) [PMID 33916271]; NDN (IntAct) [PMID 32529326]; NEIL1 (BioGRID) [PMID 33961781]; NFX1 (BioGRID) [PMID 31059266]; NIFK (BioGRID) [PMID 26186194]; NOP2 (BioGRID) [PMID 33961781]; NOP53 (IntAct/BioGRID) [PMID 28514442, 33961781]; NTRK1 (BioGRID) [PMID 25921289].
YTHDC2 interacts with NXF2 (IntAct/BioGRID) [PMID 28514442, 33961781]; NXF2B (IntAct/BioGRID) [PMID 28514442, 33961781]; NXPH1 (BioGRID) [PMID 33961781]; OASL (IntAct/BioGRID) [PMID 30833792, 33961781]; PABPC5 (BioGRID) [PMID 33961781]; PARP1 (BioGRID) [PMID 35013556]; PLEKHA4 (BioGRID) [PMID 31091453]; PRKN (BioGRID) [PMID 35256949, 35509820]; PRKRA (BioGRID) [PMID 33961781]; PRMT1 (BioGRID) [PMID 34728620]; PRR3 (BioGRID) [PMID 33961781]; PSKH1 (IntAct/BioGRID) [PMID 32707033]; PSPC1 (BioGRID) [PMID 35271311]; PTEN (BioGRID) [PMID 31685992]; PTGES3 (BioGRID) [PMID 33961781]; PURG (BioGRID) [PMID 33961781]; RBM19 (BioGRID) [PMID 33961781]; RBM4B (BioGRID) [PMID 33961781]; RBMS2 (BioGRID) [PMID 33961781]; RC3H1 (BioGRID) [PMID 30209976]; RC3H2 (BioGRID) [PMID 30209976]; RNF151 (BioGRID) [PMID 33961781]; RNF43 (BioGRID) [PMID 34702444, 35676246]; RPL10A (BioGRID) [PMID 33961781]; RPL13 (BioGRID) [PMID 33961781].
YTHDC2 interacts with RPL13A (BioGRID) [PMID 33961781]; RPL14 (BioGRID) [PMID 33961781]; RPL15 (BioGRID) [PMID 33961781]; RPL17 (BioGRID) [PMID 33961781]; RPL18A (IntAct/BioGRID) [PMID 28514442, 33961781]; RPL19 (BioGRID) [PMID 33961781]; RPL23A (BioGRID) [PMID 33961781]; RPL23AP32 (BioGRID) [PMID 33961781]; RPL26L1 (BioGRID) [PMID 33961781]; RPL28 (BioGRID) [PMID 33961781]; RPL3 (BioGRID) [PMID 33961781]; RPL31 (BioGRID) [PMID 33961781]; RPL36 (BioGRID) [PMID 33961781]; RPL4 (BioGRID) [PMID 33961781]; RPL5 (BioGRID) [PMID 35271311]; RPL7A (BioGRID) [PMID 33961781]; RPL7L1 (BioGRID) [PMID 33961781]; RPL8 (BioGRID) [PMID 33961781]; RPLP0 (BioGRID) [PMID 33961781]; RPS10 (BioGRID) [PMID 33961781]; RPS14 (IntAct/BioGRID) [PMID 28514442, 33961781]; RPS16 (BioGRID) [PMID 33961781, 35271311]; RPS19 (BioGRID) [PMID 33961781]; RPS3 (BioGRID) [PMID 33961781]; RPS6 (BioGRID) [PMID 33961781].
YTHDC2 interacts with RRP8 (BioGRID) [PMID 33961781]; RSL1D1 (BioGRID) [PMID 33961781]; SERBP1 (BioGRID) [PMID 28695742]; SIK2 (BioGRID) [PMID 33947818]; SIRT6 (BioGRID) [PMID 34244565]; SIRT7 (BioGRID) [PMID 22586326]; SLFN11 (BioGRID) [PMID 33536335]; SMARCA2 (IntAct/BioGRID) [PMID 30021884]; SNRNP70 (BioGRID) [PMID 29802200]; SNW1 (IntAct/BioGRID) [PMID 20467437]; SOX2 (BioGRID) [PMID 34732716]; SRP9 (BioGRID) [PMID 35271311]; SRPK2 (IntAct/BioGRID) [PMID 26167880, 32707033]; SRSF6 (BioGRID) [PMID 33961781]; STAU1 (BioGRID) [PMID 29395067, 30948266, 36232890]; SURF6 (BioGRID) [PMID 33961781]; SYNCRIP (BioGRID) [PMID 33961781]; TARDBP (BioGRID) [PMID 20020773]; TEK (IntAct/BioGRID) [PMID 35384245]; TEN1 (BioGRID) [PMID 33961781]; TIPARP (BioGRID) [PMID 35439318]; TNFRSF6B (BioGRID) [PMID 33961781]; TNNT3 (BioGRID) [PMID 33961781]; TP53 (IntAct) [PMID 22653443]; TRIM24 (BioGRID) [PMID 35803934].
YTHDC2 interacts with TRIM28 (BioGRID) [PMID 29955894]; TRIM52 (BioGRID) [PMID 33961781]; TRIM66 (BioGRID) [PMID 31753913]; TRIM67 (BioGRID) [PMID 36215168]; UFL1 (BioGRID) [PMID 32807901]; USP42 (IntAct/BioGRID) [PMID 19615732]; WDR46 (BioGRID) [PMID 28514442, 33961781]; WWP2 (BioGRID) [PMID 31048545]; XRCC6 (BioGRID) [PMID 30585729]; XRN1 (BioGRID) [PMID 29395067]; YBX2 (BioGRID) [PMID 33961781]; ZBTB38 (IntAct/BioGRID) [PMID 26186194, 28514442, 33961781]; ZC3H10 (BioGRID) [PMID 33961781]; ZC3H18 (BioGRID) [PMID 29298432]; ZC3H3 (BioGRID) [PMID 33961781]; ZC3HAV1 (BioGRID) [PMID 29395067]; ZDHHC5 (IntAct) [PMID 31402609]; ZNF324B (IntAct/BioGRID) [PMID 28514442, 33961781]; ZNF346 (BioGRID) [PMID 33961781]; ZNF467 (BioGRID) [PMID 33961781]; ZNF48 (BioGRID) [PMID 33961781]; ZNF512 (IntAct/BioGRID) [PMID 28514442, 33961781]; ZNF550 (IntAct/BioGRID) [PMID 28514442, 33961781]; ZNF574 (BioGRID) [PMID 33961781]; ZNF653 (BioGRID) [PMID 33961781].
YTHDC2 interacts with ZNF668 (BioGRID) [PMID 33961781]; ZNF764 (BioGRID) [PMID 33961781]; ZSCAN31 (IntAct/BioGRID) [PMID 28514442, 33961781].